# action potential initiation

Organism: Bos taurus
Source: Gene Ontology annotations
Aspect: biological process
Evidence codes: IEA electronic annotation

The initiating cycle of an action potential. In vertebrate neurons this typically occurs at an axon hillock. Not all initiated axon potentials propagate.

Genes annotated directly (1):
- SCN11A (sodium voltage-gated channel alpha subunit 11): involved in, IEA

Identifier: GO:0099610
Synonyms: action potential firing; action potential triggering
Parent terms: is a action potential
